autosomal recessive intellectual developmental disorder 37
Xenopus laevis, Alliance of Genome Resources disease annotations

An autosomal recessive intellectual developmental disorder that has material basis in homozygous mutation in the ANK3 gene on chromosome 10q21.

Identifier: DOID:0081202
Synonyms: ANK3-RELATED CONDITION; INTELLECTUAL DISABILITY-HYPOTONIA-SPASTICITY-SLEEP DISORDER SYNDROME; mental retardation, autosomal recessive 37; MRT37
Parent terms: is a autosomal recessive intellectual developmental disorder
Evidence codes: IEA electronic annotation

Associated genes (2):
- ank3.L (ankyrin 3, node of Ranvier (ankyrin G) L homeolog): implicated via orthology, IEA based on ANK3 (Hsa)
- ank3.S (ankyrin 3, node of Ranvier (ankyrin G) S homeolog): implicated via orthology, IEA based on ANK3 (Hsa)
